microRNA set: microglial cell activation involved in immune response (GO:0002282)
Species: Mus musculus
Database: miEAA, GO Annotations indirect mature

microRNAs (2):
mmu-miR-487b-3p mmu-miR-34a-5p
